Relations of Homo sapiens CATIP in curated interaction databases, through Pathway Commons

CATIP interacts with APP (BioGRID) [PMID 21832049]; BRD9 (IntAct/BioGRID) [PMID 25416956, 32296183]; CEP72 (IntAct/BioGRID) [PMID 25416956]; CTNNBL1 (IntAct/BioGRID) [PMID 25416956]; CYSRT1 (IntAct) [PMID 32296183]; DDIT4L (IntAct/BioGRID) [PMID 32296183]; GOLGA6L9 (IntAct/BioGRID) [PMID 32296183]; HESX1 (IntAct/BioGRID) [PMID 32296183]; HNRNPA1L2 (BioGRID) [PMID 33961781]; KRT31 (IntAct/BioGRID) [PMID 25416956, 32296183]; KRT40 (IntAct/BioGRID) [PMID 25416956]; KRTAP1-1 (IntAct/BioGRID) [PMID 32296183]; KRTAP10-3 (BioGRID) [PMID 25416956]; KRTAP10-7 (IntAct/BioGRID) [PMID 25416956]; KRTAP10-9 (IntAct/BioGRID) [PMID 25416956]; MEDAG (IntAct/BioGRID) [PMID 32296183]; MTUS2 (IntAct/BioGRID) [PMID 25416956].